# esophagus small cell carcinoma

Organism: Homo sapiens
Source: Rat Genome Database disease ontology annotations
Evidence codes: ISO sequence orthology

Genes annotated directly (1):
- KRT14 (keratin 14): ISO PMID:16140947

Identifier: DOID:7134
Synonyms: oat cell carcinoma of esophagus; Oat cell carcinoma of oesophagus; oesophagus small cell carcinoma
Parent terms: is a small cell carcinoma; is a esophageal carcinoma
